microRNA set: Tead2
Species: Mus musculus
Database: miEAA, TransmiR Transcription factors precursor

microRNAs (1):
- mmu-mir-101c
